H2BK5ac_H9
Homo sapiens, Harmonizome dataset Roadmap Epigenomics Histone Modification Site Profiles

Set type: histone modification site profile
Association: gene-histone modification site profile associations by modification of histone near gene in cell or tissue
Measurement: histone DNA-binding by ChIP-seq

Genes (1252):
ARMC6, SLC22A4, ELOB, RAB5A, PGLS, ADGRD1, ESCO1, DKFZP434J0226, RAN, DBNDD1, REXO2, SELENOT, SPRTN, MTERF3, ZFYVE27, FAM89B, SRRD, MAPKBP1, TRA2A, PYCR1, DANCR, RAD51D, NPM1, MARCHF7, TMEM165,
SYMPK, YOD1, OCIAD2, LOC100270746, ARFGEF1, NUP54, CYP51A1, SLC7A7, PAK1IP1, GRIN1, MIR205HG, JPT1, GMFB, VPS26C, MLLT3, KCNAB3, CDC26, MIR521-2, CBLB, ATP6V1A, NDUFS6, TEP1, SETDB2, CLCN3, TSPAN4,
ZMAT5, MSH2, PICALM, APPBP2, ALDH3B1, EGLN3, ROMO1, NPBWR2, MTBP, PPP4R3A, CNTLN, EXOC8, LBX1, SWI5, YAP1, KYAT3, MIR3184, AKAP10, RFC3, SGTB, TLN1, SUMO1, FBXO30, LINC00235, CCDC43,
CYBRD1, MIR933, MIR3190, ESRP1, CLASRP, HNRNPA0, CCDC6, IKZF4, SERTAD3, DARS2, TLE3, FRMD6-AS1, ARIH1, EIF4H, CLEC16A, TOB1, NUFIP2, RAPGEFL1, SIRT7, UPK2, TOB2, MTNAP1, SIRPA, RINL, TRAPPC9,
CTSA, CSNK2A1, TTC39A, DYRK1A, CEP192, QTRT2, DERL2, UHRF1, CCDC90B, TP53, RBL1, DPM1, SLC26A11, CDC7, ITGB1, PET100, MIR4756, SPDYC, ZDHHC3, PRR19, ZNF790, MBD5, USP36, TSGA10IP, MTCH1,
SLC8A3, BEX3, NUP98, DDI2, PSMD4, SERINC1, IL4I1, GOSR2, TMPO, SCGB2B2, SYNCRIP, HADHA, RBBP5, SH3GLB1, MRPL13, TRAF3IP2-AS1, ARF6, STAM, SPHK1, PNO1, PRPF40A, C1RL, PIGF, SPEN, RPS3A,
NLN, FANCD2, DYNC2I2, KIAA0319L, HMMR, HACL1, INCENP, MIR210HG, EED, PTPN4, BCL2L13, TSNARE1, RRP9, UBQLN1, ERCC6L2, CRIPT, HDHD2, CD164, HCG25, NCKIPSD, CNTFR, ACAD11, SNORD44, ERCC6L2-AS1, LRP6,
NFAT5, NIPAL4, FERMT1, CEP20, ZNF77, ZFAND5, WIZ, SART1, NOL11, ANKRD17, CEMP1, SLC67A1, TENT4B, NT5C, FDFT1, FRAT2, GSDMD, TMA16, KHNYN, SRSF6, COMTD1, MAP1S, CNNM2, MIR3191, MIR769,
C11orf71, GPATCH3, NEUROG3, FGF8, PMEL, GJB7, AP5S1, FBXL22, LBP, ZNF682, SCUBE1, ABHD17A, ALKBH4, TRIR, ARF4, BAP1, H1-10, CD2BP2, BRCA1, HEXIM1, EIF2A, PKIB, ATP6V1D, LINC00304, ACO2,
COL7A1, PRKCI, NEBL, RTN3, SLC39A6, NUCKS1, EXOC7, ZNF615, KHDC4, NKX2-5, CXorf38, TXNDC15, GTF3C6, CDCA7L, SNORD77, TGFB3, PREP, ITFG2, PDHB, AGPAT1, PSMD7, CHMP4A, YTHDC1, SPSB3, ADGRE5,
SLC5A10, CHMP4C, CFAP418, SNORD105B, TMEM183A, THADA, RBMXL1, DHX8, MIR483, CEP43, MRPS12, CDRT4, F10, SLC33A2, HILPDA, MMAB, MOSPD3, KNTC1, WDR49, ADPRS, H2BC12, CSF3R, PPP2R5A, INPP5K, CISD2,
TTI2, KAZALD1, RSPO4, SSBP1, H2AC12, RMI1, TIMM17B, ANKRD50, SLC38A8, C9orf85, ATG16L2, FNBP4, NFKBIA, COX7C, PIK3R3, SAMD10, FXYD5, PAIP2, HPS4, PHF21B, PCBP1, LSR, NR2C2, RAB11A, SNORA21,
CSTF3, RNFT2, MTHFD2, PPP1R7, MIR3917, KATNB1, C21orf91, CCDC159, MLH1, RDH10, EFNA3, TFAP4, BBS4, EPB41, POLR1D, USPL1, MIR4449, CLTC, TJP2, YIPF3, TMEM235, LOC100289361, PRDX1, RHBDL2, PRRC2C,
FAF2, EXOSC8, ETF1, GGT7, LGI1, RBP5, SLC44A1, DRAP1, NHLRC2, KIF3C, GOSR1, LRRC38, NBR2, CDC45, CLIP2, KLF2, ABTB3, GTF2H1, PPP4R2, PSMB2, ZBTB46, DDX27, ARHGAP5, REV3L, CENPL,
YLPM1, PHF14, CCDC191, PDE7A, APP, HAPSTR1, HARBI1, MYL12B, PSME3IP1, H3C12, PPM1B, NDEL1, SACK1E, ZBTB40, SLMAP, ARRDC1, NUFIP1, PRSS27, VPS4B, ATG13, XPO4, EFHC1, USP1, HNRNPU, SLC4A11,
TMEM94, PRPH, ZNF653, NDUFA11, DNASE1L2, TMEM245, SLC43A1, PTPN14, VTI1A, LPXN, PLEKHO2, SNHG7, ZNF566, MIR106B, BCL7B, RAB30, SAYSD1, ECEL1, HMBOX1, TXNDC12, MTCH2, ZNF518A, ASH2L, EFS, BRMS1,
ZNF426, DHX57, H2BC3, ATP6V0E1, CHFR, ZNF460, SLC26A6, NKAPD1, DYNC1H1, TMEM248, INO80, LAMTOR2, MRPL58, DESI2, SELENOF, RPS6KA2, EPC2, N4BP2L2, NEURL2, METTL4, MIR4261, MIR497HG, SPTSSB, LRIG2, PLK1,
RNU6ATAC, MIR93, CAPRIN1, ARCN1, CNOT1, ATL2, RPS12, ZMYM2, NFU1, RBBP6, SP2, CD300C, DRC8, NCAPD2, CATSPERD, XYLT2, POLR1E, GPHA2, TOR1AIP1, TSG101, CASC15, NFKBIB, LOC100133315, CDC42EP1, TNFRSF10B,
TRA2B, OBI1, MIR3183, P3H3, USO1, POLR2L, LOC100506368, CENPBD1P, ZNF304, ZDHHC6, PGP, SGTA, ZGPAT, SLC30A7, LCTL, ING2, SF3B1, CSNK1G2, FAT1, SYNGR2, TRIP4, MCIDAS, EMC6, RBFOX2, PYGM,
INTS6, LOC100287036, ADARB2-AS1, GPALPP1, CCDC59, FNBP1L, MAPK14, AEBP2, SCAF8, H2AC15, LTN1, TIAM1, DLEU7, MTF2, HNRNPA3, FLJ45079, CRIPTO, LSM3, ZNF263, RSPRY1, DIP2A, TYMS, MIR1286, TSTD2, NFS1,
TFPT, CEP57, TRAF5, APBA2, TBL1XR1, SLC2A3, PFN3, ATM, KLHL28, CEP44, TMEM91, ZNF281, MAGED1, RBM25, TGOLN2, PSMB1, NKX2-6, ZNF775, NOL7, MKKS, RSBN1, XRCC4, KCNK4, NPR2, STK40,
PNRC1, PHOX2A, LYAR, HTR2C, ATG16L1, PATL1, PSIP1, RPL21, CNPY2, GHRLOS, CETN3, SULT1C2, L2HGDH, TBCC, ZFC3H1, RNF112, MIR423, HSCB, H1-4, BCAT2, NMU, SNRPE, NOP14-AS1, SS18L1, N4BP2,
ARHGEF4, RNF138, FAM193A, SNORA54, NSRP1, EPHA10, MED19, MEX3B, RBM4, SNX32, SNRPC, ODR4, MORN2, CD2AP, LYRM4, ATP8B2, FAM135A, THAP2, SEPHS2, FAXC, ANGPTL8, EPHA1, MTF1, CAB39L, VCF1,
RNF186, H2BC21, PHYHIP, OPN4, ZNF300, TMEM168, ZDHHC17, PIH1D2, TPI1P2, ATF2, VGF, COQ10B, WDR20, UFM1, RAB2B, AP2A1, OGFOD1, TTC3, LRP5, RAB33B, C1orf210, HDGFL3, SPRED1, CLSTN1, YWHAZ,
AGO2, WDR33, MRFAP1, KIF20B, LARGE1, ROBO3, ZCCHC8, TMEM41A, RAB4B-EGLN2, SNORA64, LINC00339, CDK5RAP3, SLC4A1AP, MIR3177, POLE3, RHBDF1, CADM2, GON4L, HMX3, FAM180B, GIN1, METTL16, TOMM40, TMEM167B, PCNX3,
CTPS1, FMN1, POLR1C, USP9X, UPP1, TSEN34, ADGRB1, LOC100288842, DNAJC11, NAGPA, PGAP2, MRPS15, SLC33A1, SYVN1, FAM131C, DMAC2L, CDON, KRIT1, RGS10, COL5A1, MEOX1, NDUFB5, BUD31, LRR1, DYNC1LI2,
ZNF570, BCCIP, USH1G, KCNG1, MN1, FBXO33, ZNF544, INSIG2, NDUFB3, ANAPC7, HSP90AA1, STMN1, TK2, UPF2, CHRNB2, MEX3C, DDN, PAFAH1B1, ZDHHC5, ZBTB25, IFT70A, RPL24, SEC13, SERP1, ASH1L,
TIPE1, ARHGAP42, H4C9, DNTTIP2, AP5Z1, PFDN4, HS2ST1, MAPK9, C6orf52, LAMTOR5, SELENOK, CLDN19, CLN6, CLK1, RNU4ATAC, BMPR1A, SUGT1, LOC100507217, PARP10, TMEM234, MANBAL, RELT, NUDCD2, MIR1289-2, LOC728752,
ABRACL, SEPTIN7, TSSC4, MIR3175, RICTOR, MPRIP, HAUS8, GGPS1, PCCA, WDR48, FBXL15, ZNF793, AGA, PRKDC, CDK4, ZC3H15, H1-10-AS1, TRAPPC8, CBX3, ABCC4, ZNF575, MCM4, MRPL18, BCLAF1, MRPL47,
UROS, FBXO28, MIR1538, LRWD1, SNX8, NCOR1, COL4A6, MIR2276, INPP5J, TOGARAM1, RPL7A, MIR3667HG, SF3B5, DMTF1, CAMLG, LINC01816, VPS35L, FBXO22, RECQL5, TMEM39B, ARHGAP5-AS1, SMARCE1, MAGOH, KCNMA1, MIR4646,
ENSA, STARD4, S100A6, LSM14A, SRP54, MYH10, ELP2, ICAM3, ZNF616, RPN2, LRRN1, MRPL11, SMC3, H2BC15, CLHC1, CDK2, NTN5, SNORD4A, WFIKKN1, PRRC1, C18ORF21, PQBP1, DDX17, EXOSC5, RRM2,
HYAL2, CCN1, UBE2K, DNAAF10, UTS2B, TSC22D1, FARS2, CCDC77, ERP29, CYP1A1, LOC100507194, GAB1, RABGEF1, MIR345, CPA1, UBE2R2, NSD1, CENPH, TYW5, C9orf43, SRA1, DIPK2A, G3BP1, ACTG2, H1-9P,
GLUD1, LEO1, IPPK, HSPA5, XPC, NDUFS1, RPL22, CHMP2B, RAB10, SOX18, VSIR, CBY1, PAQR9, MX2, CCN2, GFAP, UBE2D3, CIDECP1, SLC25A6, SIGLEC15, XAB2, PDAP1, RNF169, DPH3, RBBP7,
GPT2, ACP2, ZNF785, ARID4B, RAB3A, EXOSC7, RPP25, AFF4, MIR4692, METTL25, FLVCR1-DT, PTGDS, MAGOHB, ARMH1, AFF1, NPAS4, PRDM10-DT, CLTA, MON1A, LOC100506178, PPIG, GPX2, ORC6, CPEB4, USP48,
FERMT3, PTDSS1, YTHDF2, RRM1, WSB1, PTEN, GGNBP2, CDAN1, MYNN, SLC16A11, TNNT1, CYP11A1, LIPG, TMEM64, BCL2L11, HNRNPK, CALM2, MMP16, CHRAC1, RNF139, LRRC1, FETUB, EIF3L, COP1, ISCA2,
HBEGF, RBM7, ALDH6A1, BRAF, CDCA7, PARP3, PRKRIP1, TNFSF9, PCDH7, UTP18, TPR, ZNF345, SPAG5, OSR2, ZNF18, DHRS7C, UBE2W, DNAJA2, GRIN2D, NOLC1, FLVCR1, RCCD1, ZER1, NABP2, EPC1,
TMEM167A, SPTLC1, SERAC1, NUDT5, MIR4754, ARFRP1, ZNF830, SERBP1, ZC3H10, KDM5A, DNAJB9, S100A1, GNA11, PWP1, LRFN5, FAM13B, CDC123, BRAP, ZNF613, GRIPAP1, BBS2, PXT1, UBE2I, ZRANB3, SAFB2,
UBR4, RAB1A, COL24A1, TERF2IP, RNF138P1, SLC25A47, C1orf94, DCAF6, CHRD, IGSF3, GNB2, MYH11, ATP5PF, ARHGEF19, PIGP, PHIP, GOLGA2, FAM169A, CYC1, PMF1, PXMP4, PPY, PKN1, ADCYAP1R1, ZNF689,
STYXL1, LOC344967, IFT38, IGF1R, BEND3, AMIGO3, CREB3, CTPS2, PARVA, NAA50, CNOT9, WDR53, NUTM1, RABGAP1, ATP5MG, GRHPR, MIR4715, VPS45, SDF2L1, NCDN, PASK, PGRMC2, TRIM59, IGF2BP1, TSEN15,
RPL11, GTSE1, SH3GL1, HIGD2B, NPAT, DDX6, HSPA2, GANC, CYCS, ARL6IP6, CCT6B, SMARCAD1, MSANTD2, RCE1, MBTD1, ARHGAP12, CD72, UQCRC1, RIF1, WFDC2, SUPT7L, DCAF11, MRPS9, LMCD1, CHMP3,
TOPBP1, CKMT2, NCBP1, RPS27A, RCOR3, SARS2, VSIG2, XAF1, CLPTM1L, JAKMIP2, DCLRE1C, CENPP, NDC80, ZIC3, LNX2, LINC00482, CENPQ, C19orf81, TNNT3, SMIM20, BICD2, PELP1, RANBP10, MBOAT7, PRDM10,
PCNP, ERBB2, ATP6V0C, MACROD1, U2SURP, KDM5C, CUL1, RIC8A, LOC100507564, ENAH, THAP5, TIMM17A, EIF4B, SPEN-AS1, SRSF1, ANKHD1-EIF4EBP3, RPL21P28, HIPK3, CNTNAP1, SNORD46, SRSF2, CRIM1, BLTP3A, VPS37A, ATP6V1G2,
ANKHD1, MAD2L1BP, WARS2, PRR11, PRPF4, CHMP1B, CAND1, TAFA5, ATP1A2, FLJ33534, ZNF335, EEF1B2, USP16, ITPRIP, NUP160, ARID4A, MIR1-1HG, MRPL1, LIN54, ITGAX, RHOT2, CTDSPL2, DNAJC16, CCL1, SUGP2,
REEP3, CSPP1, TOX4, SPAG5-AS1, DDX42, SREK1, CD79B, STAG1, PTGFRN, COL6A1, UQCC6, TULP2, PHF23, SNORD78, H1-2, ATAD2, KCTD20, ADAMTS7, MSL2, SETD2, CAPZB, VWA3A, SUPT6H, RSRC2, DEDD2,
HADHB, FBXO8, YWHAQ, TBCK, MRPL22, METTL23, C11orf68, NPC2, WDR90, RAB4B, SHANK3, NPTN, CFDP1, NPC1, MYL11, ZBTB49, SFR1, RBM48, TEAD3, TNKS2, LIN52, MIR4738, ORMDL2, TNFRSF12A, NPHS1,
MIR33A, RBM23, UBE3A, ACAP3, GPR108, UQCR10, OXNAD1, INTS9, LOC100130880, BAZ1B, ZC3H12A, HIPK1, FUBP1, PEBP1, ALG13, SCARF1, UHMK1, NIPAL3, NFX1, EPM2AIP1, ETFB, HECW1, MDM2, DCTN6, CCNI,
CAPZA1, GOLPH3, IL10RA, LONP1, SMARCC2, USP32, ARGLU1, SAP30BP, MIF4GD, ZNF644, ZFYVE21, DUSP12, NFYC, LRRC26, SCGB3A2, SGSH, OSR1, ACAD10, PGAM1, GTSE1-DT, HELLS, NAT10, EIF3I, ARMC8, ETV4,
DEDD, TRAF3, TMEM183BP, S100PBP, ATG2A, MARCKS, TLE5, TASOR, SKA2, SDF2, DNAH6, MRPL10, ENO4, IMMP2L, STAM2, TMEM53, ZNF189, ST7L, ZNF302, DMAP1, POLR1H, THAP1, CCDC47, NCOA7, HBS1L,
SHLD2, MARK1, CNOT7, TGM3, PRPF38B, MOCS3, PNISR, MPZL3, SLC32A1, DMRT2, KLHL11, PPP1R3B, XRCC3, MIR4519, SNX13, TMEM237, PPP2CA, TNPO3, PEX1, MIR25, MGA, TNS2, PMF1-BGLAP, IST1, BFAR,
ATP5MC2, GEMIN7, KLLN, GTF2H5, TEFM, CAPN15, PSMA3-AS1, GRID2, KCMF1, PALD1, FBXW2, SSC5D, NOL8, RPRD2, PAX6-AS1, RTL6, KARS1, SNORA26, SARNP, KCTD13, CSMD1, CSTF2T, HYCC2, PSMA7, IFT74,
MYCNOS, MSH6
